Organism: Homo sapiens
Source: Enrichr library Rummagene signatures
Set type: gene sets mined from supplementary tables of open-access papers
Resource: https://rummagene.com/

Labelled up (145):
TNC LTBP1 USP14 SEMA3A PPT1 IDE CTSB THBS2 LIPA IL6 HYOU1 PLTP ARCN1 EPS15 VEGFD IGFBP2 UBAP2 GCSH COL5A2 AGRN P3H1 CXCL6 PLAT NAMPT COL2A1
CST3 AGPS FBN2 NPC2 TGFB2 LAMC1 GLS FSTL1 ISG15 COL12A1 PDHA1 DCN P4HA1 NRCAM GAA DRAXIN HSPA5 EMILIN2 CCK PON2 PCSK9 PDIA4 HSP90B2P SOD3 ECHDC1
IGFBP3 PHB1 LMAN2 CPXM2 HSP90B1 COL6A3 RBM12 LIPG RNPEP QPRT TGFBI MMP9 DNASE2 QPCT FN1 PRSS23 INHBA AIMP1 SERPINH1 LRPAP1 APOE ACP3 B4GALT1 TSPAN3 CDH1
BMP1 IPO9 HMCN1 ANTXR1 MRPL2 NID2 RPL3 LAMA5 STC2 CSF2 COLGALT1 DDX17 PRTG PSMD1 SDF4 ERO1A MMP3 COL4A2 BMP4 RBM28 SPACDR HEXA PDIA6 SFRP1 CTSD
PXDN IL17RA HEXB FKBP11 DNAJC3 SPINT1 CD55 LAMB2 ADAMTS2 CRTAP ADAM10 PTK7 IL11 HGF LTBP2 FAT1 PRXL2A PRDX4 WFDC1 PLOD1 EMILIN1 COL18A1 LAMA4 LPCAT1 EGFLAM
SEMA6A IDH3B MATR3 RTF1 CXCL5 LOXL2 PLAU GPI TUFM IGFBP5 CANX FBN1 POSTN FSTL5 TRIM28 PRCP TAPBP CSF3 ICAM1 RCOR1

Gene set: PMC10192362-41467 2023 37270 MOESM15 ESM.xlsx-Fig 1e-Figure 1E Z-score Of 155 Up-Regulated Proteins D7 Vs D5
Study: PMC10192362
